ZFP91 (ZFP91 zinc finger protein, atypical E3 ubiquitin ligase)
Homo sapiens, ChEA3 tissue library, innate immunity

Content: genes co-expressed with the factor in samples of this tissue

Co-expressed genes (300):
PPP4R3B, RAB3GAP2, ANKRD17, MLLT10, PDS5A, ARFGEF1, ZC3H11A, USP34, TASOR, RBM27, SMARCAD1, HIPK1, SP3, SF3B1, STRN, UBR5, UBR3, ZHX1, SOS2, UBQLN1, VIRMA, BCLAF1, ATG2B, MED23, USP7,
ICE1, IREB2, ITPRID2, SCAF8, EIF4G2, OSBP, XPO1, CLTC, RALGAPB, TNKS2, FRYL, TOPBP1, PIKFYVE, PAK2, PBRM1, PAPOLA, CSDE1, ZMYM4, MYSM1, MTPN, SOCS4, SETD2, RANBP9, GABPA, AHCTF1,
UHMK1, QSER1, MED13L, NR2C2, ARFGEF2, TACC1, DDX3X, SMC5, AP1G1, UPF2, HOOK3, USP9X, UBA2, DLG1, TCF20, MKLN1, PANK3, MED1, CNOT6, TMED8, CCDC88A, BPNT2, YOD1, EDEM3, BDP1,
NUFIP2, NCOA2, FRS2, MTREX, WDR82, MTDH, PAXBP1, FOXJ3, WRN, ASXL2, CNST, TRIP12, LTN1, RANBP2, IPO8, LATS1, UBXN7, MAN1A2, SON, CAPRIN1, HAUS6, RAPGEF6, CEP170, CDK19, ROCK2,
HECTD1, MON2, WAC, APPL1, PUM2, AQR, STT3B, PIK3C2A, PPP4R3A, USP37, FAM20B, PRP4K, RANBP6, SKIC3, HELZ, WAPL, TBCEL, POLR2B, KCTD20, SLK, KIF5B, TAOK1, LMBRD2, CFAP97, STAG1,
SNX13, ATP7A, MED14, C2CD5, GTF2I, BIVM-ERCC5, RNMT, ZSCAN29, USP32, ERCC6L2, IPO7, SENP6, CNOT1, DCAF17, CASP8AP2, ZBTB44, HERC1, ZFR, DNAJC21, MTR, RGPD8, DNAJC13, PARG, NSD1, ROCK1,
RAB11FIP2, RNF169, MED13, PHF20L1, SMARCA2, SYNCRIP, NIN, PPP1R12A, CHD8, PTP4A2, ATL2, ZNF146, DNM1L, NIPBL, TNPO1, TAF1, LARP4, CHD1, DHX36, ZNF644, ASH1L, EIF4B, U2SURP, YME1L1, SOCS5,
TRRAP, PEX1, ALMS1, TRIP11, LARP1, WDR44, MBTD1, TMEM245, ZNF148, UTP14C, TMEM184C, TRUB1, RLIM, ZBTB34, FBXW7, WNK1, PCM1, SMG1, UHRF2, BAZ1B, THAP12, ZBTB33, ATP2A2, EPC2, CAPN7,
GPATCH8, TRIM44, CAND1, KDM3B, CRYBG3, SLC25A46, PRRC1, SLC38A2, XPO7, PPP3R1, YTHDC2, ABCD3, NRAS, SMARCC1, ZZZ3, PRRC2C, HBS1L, ATP11B, SLMAP, TMEM170B, TTBK2, TAF2, BLTP1, CTCF, ANKIB1,
CEP350, L3MBTL3, BRAF, DYRK1A, ZBED4, ASCC3, UBA6, ACTR2, MYCBP2, TPR, PIGCP1, SCYL2, PHF3, SPTY2D1, ZRANB1, PRPF40A, SLTM, ATXN7L3B, SCAF11, LEMD3, WDR26, VPS13A, ZNF217, RCOR1, DPP8,
TRAPPC8, TOMM70, NAA16, PRR14L, MDN1, GPATCH2L, NEK4, CANX, GTF3C4, USP24, KDM2A, COPS2, ERLIN2, SNRK, CCDC47, ARPP19, CMPK1, CUL4B, ARHGAP5, PPM1A, APC, CUL5, MAPK1, CBL, BRD10,
RPRD2, FBXW2, RNF38, FAM3C2P, TCF12, AKAP11, MFAP3, RB1CC1, SUDS3, UGGT1, ZNF12, ZBTB41, GPAM, CCAR1, UBXN4, EEA1, WDFY3, G3BP2, KDM4A, UBE4B, MIER3, PPIL4, NF1, MLEC, SUPT16H
